Organism: Homo sapiens
Source: Enrichr library Jensen COMPARTMENTS
Set type: proteins located in a subcellular compartment
Resource: http://compartments.jensenlab.org/

Genes (16):
- ATM (ATM serine/threonine kinase)
- ATR (ATR checkpoint kinase)
- CHEK1 (checkpoint kinase 1)
- CHEK2 (checkpoint kinase 2)
- CHTF18 (chromosome transmission fidelity factor 18)
- CLSPN (claspin)
- GMNN (geminin DNA replication inhibitor)
- HUS1 (HUS1 checkpoint clamp component)
- POLH (DNA polymerase eta)
- POLI (DNA polymerase iota)
- RAD17 (RAD17 checkpoint clamp loader component)
- RAD9A (RAD9 checkpoint clamp component A)
- RFC3 (replication factor C subunit 3)
- RFC5 (replication factor C subunit 5)
- SMG1 (SMG1 nonsense mediated mRNA decay associated PI3K related kinase)
- WEE1 (WEE1 G2 checkpoint kinase)

Gene list: Rad17 RFC-like complex
